Organism: Rattus norvegicus
Source: miEAA, GO Annotations indirect mature

microRNAs (2):
- rno-miR-21-5p
- rno-miR-423-3p

microRNA set: negative regulation of protein import into nucleus (GO:0042308)
